Organism: Homo sapiens
Source: Alliance of Genome Resources disease annotations
Evidence codes: IAGP association of genotype and phenotype; IEA electronic annotation

Associated genes (5):
- SPTBN1 (spectrin beta, non-erythrocytic 1): implicated via orthology, IEA based on Sptbn1 (Mmu)
- CDKN1C (cyclin dependent kinase inhibitor 1C): implicated, IAGP | implicated via orthology, IEA based on Cdkn1c (Mmu)
- KCNQ1 (potassium voltage-gated channel subfamily Q member 1): implicated via orthology, IEA based on Kcnq1 (Mmu)
- KCNQ1OT1 (KCNQ1 opposite strand/antisense transcript 1): implicated, IAGP
- H19 (H19 imprinted maternally expressed transcript): implicated, IAGP

Disease: Beckwith-Wiedemann syndrome
A syndrome characterized by overgrowth (macrosomia), an increased risk of childhood cancer and congenital malformations.
Identifier: DOID:5572
Synonyms: AUTOSOMAL DOMINANT KCNQ1-RELATED DISEASE; BWS; EMG Syndrome; EMG Syndromes; Exomphalos-Macroglossia-Gigantism Syndrome; KCNQ1-RELATED CONDITION
Parent terms: is a chromosomal disease; is a syndrome; is a Multiple Abnormalities
